# N-Benzyl-2-phenylbenzamide

Organism: Homo sapiens
Source: Probes & Drugs

Targets (4):
- CHRNB2 (cholinergic receptor nicotinic beta 2 subunit): cellular pActivity 5.12
- CHRNA3 (cholinergic receptor nicotinic alpha 3 subunit): cellular pActivity 5.12
- CHRNA4 (cholinergic receptor nicotinic alpha 4 subunit): cellular pActivity 5.12
- CHRNB4 (cholinergic receptor nicotinic beta 4 subunit): cellular pActivity 5.12
